Organism: Mus musculus
Source: MSigDB 2026.2.Mm, Mammalian Phenotype Ontology

Members (81):
Prdx6 Creb3 Pnpla1 Abcg1 Cers4 Rcn3 Npc2 Lpcat1 Far1 C3ar1 Acbd5 Bscl2 Elovl1 Plaat1 Sftpa1 Wfdc2 Acer3 Aldh3a2 Sgms2 C1qtnf2 Sgms1 Npc1 Adgrf5 Opa3 Dhtkd1
Abca1 Hacd2 Asah1 Dgat2 Zfp750 Lipc Acot12 Slc25a48 Ilrun Acer1 Etnppl Agpat2 Abcg5 Agmo Plin5 Lcat Mpzl3 Nr1h4 Osbpl8 Pex1 Scarb1 Bhmt Apoe Lpl Peds1
Lpin1 Fyco1 Agpat3 Ces1g Nphp3 Atp10a Lipg Pklr Ptdss1 Tysnd1 Pltp Pctp Pla2g3 Agpat4 Ubiad1 Galc Apoa1 Lpcat2 Cftr Abhd12 Maf1 Rgn Plp1 Stard10 Abhd16a
Enpp6 Txnip Plpp3 Mtarc1 Abcb11 Pex10

Gene list: MP_ABNORMAL_PHOSPHOLIPID_LEVEL
anomalous concentration of the fat derivatives in which one fatty acid has been replaced by a phosphate group
Exact source: MP:0004777
